Relations of Homo sapiens ENTR1 in curated interaction databases, through Pathway Commons

ENTR1 interacts with ABRAXAS2 (BioGRID) [PMID 29395067]; ACTR3 (BioGRID) [PMID 34079125]; AFDN (BioGRID) [PMID 34079125]; AGPS (BioGRID) [PMID 34079125]; ALMS1 (BioGRID) [PMID 29395067]; AMOT (BioGRID) [PMID 34079125]; ANAPC2 (BioGRID) [PMID 34079125]; ANKHD1 (BioGRID) [PMID 29395067]; ANKRD28 (IntAct/BioGRID) [PMID 24255178]; AP1M1 (IntAct/BioGRID) [PMID 21516116, 25416956]; AP2B1 (BioGRID) [PMID 34079125]; APP (BioGRID) [PMID 21832049]; ARHGAP21 (BioGRID) [PMID 29395067]; ASPM (IntAct/BioGRID) [PMID 26496610]; ATG16L1 (BioGRID) [PMID 37689310]; AURKA (IntAct/BioGRID) [PMID 26186194, 28514442, 32989298, 33961781]; AURKB (BioGRID) [PMID 31586073]; AXIN1 (BioGRID) [PMID 26871637]; BICD1 (BioGRID) [PMID 28718761]; BLTP2 (BioGRID) [PMID 29395067]; BORCS6 (BioGRID) [PMID 34079125]; BRPF3 (BioGRID) [PMID 31753913]; CAMSAP3 (BioGRID) [PMID 29395067]; CAPZB (BioGRID) [PMID 35271311]; CC2D1A (BioGRID) [PMID 29395067].
ENTR1 interacts with CCDC14 (BioGRID) [PMID 24613305]; CCDC85C (BioGRID) [PMID 29395067]; CCNA2 (IntAct/BioGRID) [PMID 26496610]; CCNF (BioGRID) [PMID 36114006]; CD99 (BIND/BioGRID/HPRD) [PMID 15388255]; CENPJ (IntAct/BioGRID) [PMID 26638075]; CEP120 (IntAct/BioGRID) [PMID 26638075]; CEP128 (IntAct/BioGRID) [PMID 26638075]; CEP135 (IntAct/BioGRID) [PMID 26638075, 34079125]; CEP152 (IntAct/BioGRID) [PMID 26638075]; CEP192 (BioGRID) [PMID 29395067]; CEP250 (BioGRID) [PMID 23443559]; CEP85 (BioGRID) [PMID 29395067]; CEP89 (IntAct/BioGRID) [PMID 26638075]; CFAP184 (BioGRID) [PMID 33961781]; CHD3 (IntAct/BioGRID/HPRD) [PMID 16169070]; CLEC16A (BioGRID) [PMID 36538041]; CNOT1 (BioGRID) [PMID 29395067]; CNOT2 (BioGRID) [PMID 29395067]; CNOT3 (BioGRID) [PMID 29395067]; CNOT9 (BioGRID) [PMID 29395067]; CNTRL (IntAct/BioGRID) [PMID 26638075]; COP1 (BioGRID) [PMID 37689310]; CSNK1E (BioGRID) [PMID 21988832]; CTNNA1 (BioGRID) [PMID 34079125].
ENTR1 interacts with DCTN2 (BioGRID) [PMID 34079125]; DDX6 (IntAct/BioGRID) [PMID 25416956]; DLG5 (BioGRID) [PMID 29395067]; DNAJA1 (BioGRID) [PMID 29395067]; DNAJA2 (BioGRID) [PMID 29395067]; DNAJB5 (BioGRID) [PMID 33957083]; DNAJC7 (BioGRID) [PMID 29395067]; DTNBP1 (IntAct/BioGRID) [PMID 26186194, 28514442, 33961781]; DYRK2 (IntAct) [PMID 32707033]; EGLN3 (IntAct/BioGRID) [PMID 26972000]; EIF4ENIF1 (BioGRID) [PMID 29395067]; ELAVL1 (BioGRID) [PMID 19322201]; EPHA8 (IntAct/BioGRID) [PMID 35384245]; ETV6 (IntAct/BioGRID) [PMID 35140242]; EYA2 (IntAct/BioGRID) [PMID 27880917]; EZR (BioGRID) [PMID 34079125]; FAM184A (BioGRID) [PMID 33957083]; FAS (BioGRID) [PMID 34917906]; FBF1 (IntAct/BioGRID) [PMID 26638075]; GARRE1 (BioGRID) [PMID 29395067]; GFAP (BioGRID) [PMID 34079125]; GIT1 (IntAct/BioGRID/HPRD) [PMID 16169070, 23108400, 29395067]; GOLGA1 (BioGRID) [PMID 34079125]; GPBP1 (BioGRID) [PMID 29395067]; GSK3A (BioGRID) [PMID 36779422].
ENTR1 interacts with GSK3B (IntAct/BioGRID) [PMID 29568061, 36779422]; GTSE1 (IntAct/BioGRID) [PMID 26496610]; HAUS6 (BioGRID) [PMID 29395067]; HNRNPH1 (BioGRID) [PMID 26760575]; HOOK1 (BioGRID) [PMID 28718761, 29395067]; HOOK2 (IntAct) [PMID 34882091]; HSPA12B (BioGRID) [PMID 33957083]; HSPA4 (BioGRID) [PMID 29395067]; HSPA8 (IntAct/BioGRID) [PMID 29568061]; HSPBP1 (BioGRID) [PMID 29395067]; KDM1A (BioGRID) [PMID 34079125]; KIAA1671 (BioGRID) [PMID 29395067]; KIF14 (BioGRID) [PMID 29395067, 31586073]; KIF7 (BioGRID) [PMID 29395067]; KLC2 (BioGRID) [PMID 29395067]; KRT18 (BioGRID) [PMID 34079125]; KRT19 (BioGRID) [PMID 34079125]; KRT8 (BioGRID) [PMID 34079125]; LATS1 (IntAct/BioGRID) [PMID 24255178, 34079125]; LATS2 (BioGRID) [PMID 24255178]; LCA5 (IntAct/BioGRID) [PMID 26638075]; LZTS2 (BioGRID) [PMID 29395067]; MARF1 (BioGRID) [PMID 29395067]; MED4 (IntAct/BioGRID) [PMID 25281560]; MIF (BioGRID) [PMID 35271311].
ENTR1 interacts with NDC80 (BioGRID) [PMID 34079125]; NEDD1 (BioGRID) [PMID 29395067]; NIN (IntAct/BioGRID) [PMID 26638075]; NINL (IntAct/BioGRID) [PMID 26638075]; NOD2 (BioGRID) [PMID 27812135]; NR3C1 (BioGRID) [PMID 28611094]; NUP155 (BioGRID) [PMID 34079125]; NUP62 (BioGRID) [PMID 33961781]; ODAD1 (BioGRID) [PMID 33961781]; ODF2 (IntAct/BioGRID) [PMID 26638075]; OFD1 (IntAct/BioGRID) [PMID 26638075]; PAFAH1B1 (BioGRID) [PMID 34079125]; PARD3 (BioGRID) [PMID 34079125]; PATL1 (BioGRID) [PMID 29395067]; PCM1 (IntAct/BioGRID) [PMID 26638075]; PEX14 (BioGRID) [PMID 34079125]; PIP (BioGRID) [PMID 33961781]; PKHD1 (BioGRID) [PMID 34079125]; PKM (IntAct) [PMID 24606918]; PLK1 (BioGRID) [PMID 25659891]; PLK4 (BioGRID) [PMID 24613305, 27872092]; PPP1R13B (BioGRID) [PMID 29395067]; PRKAA1 (BioGRID) [PMID 31900314]; PRKAA2 (BioGRID) [PMID 31900314]; PRKAB1 (BioGRID) [PMID 31900314].
ENTR1 interacts with PRKAB2 (BioGRID) [PMID 31900314]; PRKAG1 (BioGRID) [PMID 31900314]; PRKAG2 (BioGRID) [PMID 31900314]; PTPN13 (BioGRID) [PMID 23108400, 29395067]; PTPN23 (BioGRID) [PMID 34761192]; PXMP2 (BioGRID) [PMID 34079125]; PXN (BioGRID) [PMID 34079125]; RASSF8 (BioGRID) [PMID 29395067]; RB1CC1 (BioGRID) [PMID 34226595]; RBM14 (BioGRID) [PMID 35271311]; RECQL4 (BioGRID) [PMID 29229926]; RET (BioGRID) [PMID 26638075]; RPGRIP1 (IntAct/BioGRID) [PMID 26638075]; RPGRIP1L (IntAct/BioGRID) [PMID 26638075]; RPS6KA2 (BioGRID) [PMID 31678930]; SAMD4B (BioGRID) [PMID 29395067]; SASS6 (IntAct/BioGRID) [PMID 26638075, 29395067, 34079125]; SDCBP (IntAct/BioGRID) [PMID 25416956]; SEPTIN10 (BioGRID) [PMID 34079125]; SIPA1L3 (BioGRID) [PMID 29395067]; SIRT2 (BioGRID) [PMID 29395067]; SMG7 (BioGRID) [PMID 29395067]; SMURF1 (BioGRID) [PMID 20804422]; SND1 (BioGRID) [PMID 29395067]; SNX27 (BioGRID) [PMID 34315543].
ENTR1 interacts with SPATA2 (BioGRID) [PMID 29395067]; SQSTM1 (BioGRID) [PMID 34079125]; SSX2IP (IntAct/BioGRID) [PMID 26638075]; ST13 (BioGRID) [PMID 29395067]; STIL (IntAct/BioGRID) [PMID 26638075, 34079125]; STIP1 (BioGRID) [PMID 29395067]; STK40 (BioGRID) [PMID 28089446]; STUB1 (BioGRID) [PMID 29395067]; SYNE3 (BioGRID) [PMID 34079125]; TAB1 (BioGRID) [PMID 29395067]; TAB2 (BioGRID) [PMID 29395067]; TBC1D2B (BioGRID) [PMID 29395067]; TCEAL9 (BioGRID) [PMID 17353931]; TFPT (IntAct/BioGRID) [PMID 25416956, 33961781]; TJP1 (BioGRID) [PMID 34079125]; TJP2 (BioGRID) [PMID 34079125]; TNIP1 (BioGRID) [PMID 29395067]; TNIP2 (IntAct/BioGRID) [PMID 27609421, 30561431]; TNRC6B (BioGRID) [PMID 29395067]; TP53BP2 (BioGRID) [PMID 29395067]; TRAF7 (BioGRID) [PMID 29395067]; TRIM38 (BioGRID) [PMID 29395067]; TTC1 (BioGRID) [PMID 29395067]; TTF2 (BioGRID) [PMID 29395067]; TTK (BioGRID) [PMID 29395067].
ENTR1 interacts with UTP4 (BioGRID) [PMID 34079125]; VASP (BioGRID) [PMID 34079125]; VCP (BioGRID) [PMID 23383273]; VIM (IntAct/BioGRID/HPRD) [PMID 16169070, 34079125]; VPS26A (IntAct/BioGRID) [PMID 26496610]; VPS26B (IntAct/BioGRID) [PMID 26496610]; VPS33B (BioGRID) [PMID 29778605]; VPS35 (IntAct/BioGRID) [PMID 24980502, 35271311]; WASHC5 (BioGRID) [PMID 29395067]; WRAP73 (IntAct) [PMID 26545777]; XPO1 (BioGRID) [PMID 26673895]; YEATS2 (BioGRID) [PMID 29395067]; ZFYVE27 (IntAct/BioGRID) [PMID 28514442, 33961781]; ZUP1 (BioGRID) [PMID 29576527]; ZYX (BioGRID) [PMID 34079125].